Organism: Mus musculus
Source: CellMarker 2.0
Tissue: Heart
Condition: normal

Marker genes (2):
- Cd209a (CD209a antigen): experiment (PMID 35222420)
- Flt3 (FMS-like tyrosine kinase 3): experiment (PMID 32431172, 35222420)

Cell type: Dendritic cell, Heart
Cell Ontology: CL:0000451
Papers: Single-Cell Sequencing of Mouse Heart Immune Infiltrate in Pressure Overload-Driven Heart Failure Reveals Extent of Immune Activation. Circulation 2019 (PMID 31661975) | Single-Cell RNA Sequencing to Dissect the Immunological Network of Autoimmune Myocarditis. Circulation 2020 (PMID 32431172) | Single-Cell RNA Sequencing Identifies Intra-Graft Population Heterogeneity in Acute Heart Allograft Rejection in Mouse. Frontiers in immunology 2022 (PMID 35222420)
